Gene set: CLOXYQUIN
Species: Homo sapiens
Database: Harmonizome dataset DGIdb Drug Targets 2026
Link: https://dgidb.org/results?searchType=drug&searchTerms=CLOXYQUIN
Set type: drug
Association: protein-drug associations by data aggregation and curation
Measurement: association by data aggregation

Genes (10):
- PTPN22 (protein tyrosine phosphatase non-receptor type 22)
- HSPB1 (heat shock protein family B (small) member 1)
- PPARD (peroxisome proliferator activated receptor delta)
- HSP90AA1 (heat shock protein 90 alpha family class A member 1)
- GLP1R (glucagon like peptide 1 receptor)
- SMAD3 (SMAD family member 3)
- KDM4A (lysine demethylase 4A)
- GMNN (geminin DNA replication inhibitor)
- NFE2L2 (NFE2 like bZIP transcription factor 2)
- AR (androgen receptor)
